Organism: Homo sapiens
Source: ChEA3 tissue library, skin
Content: genes co-expressed with the factor in samples of this tissue

Co-expressed genes (300):
SEPTIN7P1, NDUFA5P6, RP11-63K6.1, ZNF619P1, FAM209A, RP11-293I14.2, CCNJP2, CLDN18, RP11-747H12.5, POLHP1, PRR13P2, C1QTNF4, IPO7P1, ERVFRD-1, MGAT4EP, SLC25A52, API5P2, ERP44, IFIT5, CTD-2533K21.1, RP11-589M4.4, RPS6P25, MRPL35P1, AC006994.1, CTD-2320J21.1,
ZNF544, PON2, INCA1, CTD-2267D19.4, PDCL3P3, PSME2P2, GLUD1P6, CHP1, SLC35G2, PHACTR2, AC084219.2, MIOX, TMEM242, CTA-292E10.7, EEF1A1P8, SLC25A51P3, COQ5, EIF3I, RWDD2B, MISFA, NDUFA6, HNRNPA1P72, TPT1P2, SRP54-AS1, CAPZA1,
TCIM, CNEP1R1, BABAM2, RP11-64K7.1, XTBD1P2, EIF4EBP1P1, PHKB, RPL36AP29, AK6, PNPO, RP11-118D22.3, MITD1, C6orf62, GAPDHP72, CMC4, MRPS36P1, ZNF14, USP9YP3, GAPDHP64, TMEM256P1, CH17-232I21.1, HIGD1AP11, AC254788.1, MYH15, RP11-193H5.2,
CDK5P1, COLGALT1, CFHR3, CWC25, LSM12, SLC25A5P1, DUX4L27, RPL15P3, DOCK5, PFN1P3, TWSG1, UBE2HP1, FKBP7, SRP14, EEF1B2P6, RP11-54J7.2, RP11-298A10.1, SPCS2P4, DEPDC4, RP5-925F19.1, CYP4F62P, CIDECP1, OSTC, MAPK1IP1L, PDZD11,
MAGEH1, SLC16A4, HSPE1P10, SLC39A11, SLX9P3, ARF4, SLC30A2, ARPC3, ZFP82, BROX, MYL12BP2, AC007253.1, ANXA2P1, JKAMP, ACAT1, NDUFV2P1, TOMM20P1, RAPSN, RPL3P3, TSPAN31, COMMD3-BMI1, ZNF415, SNRPEP6, SKP1, EEF1GP1,
PPP1R7, ATP5F1C, SEC22B, HMGB3P27, STRN3, NENFP1, ZFP28, SEC22A, FAM114A1, TCEAL1, RP11-288E14.2, HDX, RP11-234B24.6, DKK1, RP11-173E2.1, RP11-278L15.7, MDS2, RP11-49K24.6, SETP4, CFL2, NPM1P22, MRPL32, RAP2C, ELOCP21, HNRNPCP1,
MDH1, MTCH2, CHURC1-FNTB, RPP40, RPL15P20, NDUFB9P2, TTC9C, CYP20A1, RP11-157L3.11, RP11-302F12.2, SLC22A11, RP3-393P12.1, RP11-259P15.4, RPS27AP3, CSNK1A1, DYNLT3, NBPF2P, MTIF3, MMADHC, RPL7AP58, TMA16P1, RSPH10B2, PABPC1P11, PRR13P1, ORAI3,
ARID5B, RPL31P7, RP13-585F24.1, GOLGA6L7, ACTG1P24, RP11-111F16.2, RBMS1P1, KRT18P62, SRPRB, RP11-9D8.1, ZNF880, AL049794.1, MORN2, ADH5P4, RARS2, C17orf75, GTF3C6, RP5-1056L3.3, EEF1A1P2, RPS16P9, FLJ42102, DHRS7, PGM3, EIF2S1, MRPL16,
YIPF5, CFAP97D1, DPYSL2, SLC25A51, ATP5PBP3, PSMA1, PRH1, SAR1A, ING3, TRIM61, PPP1R11P1, ANXA2P2, RP11-311P8.2, RP11-113D6.10, CLNS1AP1, THAP6, AP000351.3, RNF207, FTLP3, RP11-172C16.4, RP5-966M1.7, DYNLT2B, CSTL1, TUBBP1, IL10RB,
RP11-510N19.2, RP11-267J23.1, SNX5P1, ANXA2P3, RPL5P17, PRDX3, RPL7P59, EIF3IP1, PMM1, RPL12P39, SAR1AP4, AC125634.1, RP11-153I24.5, RP11-439L8.2, CALM2P3, BICC1, RPL7P8, RP11-597K23.1, ACTG1P11, ACTG1P2, NBDY, ZNHIT1P1, RP11-330L19.2, ZNF542P, CCDC25,
EMC4, ZSCAN23, GOLIM4, TNFRSF11B, GAPDHP38, RPL22P18, HNRNPA1P32, RPL7P33, STMP1, IFITM2, SERBP1P5, AC092580.1, CHRM2, DGUOK, DYNC2LI1, RP11-566K19.12, SYNPO2L, SGCE, EEF1A1P22, MGARP, ENPP7P6, RAD51L3-RFFL, RP11-501C14.7, RPL11P5, LILRA2,
SDHAP2, WASHC3, PPWD1, APOL2, BEX3, ARL3, RP11-500M8.7, ARRDC3, CSTF1, SH3BGRL3, C19orf44, ZNF500, RPS6P20, CAV1, AC005176.2, NQO1, CTD-2583A14.9, HSP90AA6P, RPSAP53, RP11-257K9.8, RP11-229P13.2, SOD1, RP11-781E19.1, HMGN1P20, DIPK1A

Transcription factor: ZNF223 (zinc finger protein 223)
